Organism: Homo sapiens
Source: Harmonizome dataset Pathway Commons Protein-Protein Interactions
Set type: interacting protein
Association: protein-protein associations from low-throughput or high-throughput protein-protein interaction data
Measurement: association by data aggregation

Genes (9):
- LDOC1 (LDOC1 regulator of NFKB signaling)
- ATXN1 (ataxin 1)
- GSK3A (glycogen synthase kinase 3 alpha)
- GSK3B (glycogen synthase kinase 3 beta)
- CDC25A (cell division cycle 25A)
- UBC (ubiquitin C)
- ELAVL1 (ELAV like RNA binding protein 1)
- MAPK8 (mitogen-activated protein kinase 8)
- PKN2 (protein kinase N2)

Gene set: FAM193B
family with sequence similarity 193, member B.  (NCBI Entrez Gene Database, 54540)
Link: http://www.ncbi.nlm.nih.gov/gene/54540
